Organism: Homo sapiens
Source: Harmonizome dataset HMDB Metabolites of Enzymes
Set type: metabolite
Association: protein-metabolite associations by manual literature curation
Measurement: association by literature curation

Genes (34):
- DGAT2 (diacylglycerol O-acyltransferase 2)
- MOGAT3 (monoacylglycerol O-acyltransferase 3)
- PNPLA3 (patatin like domain 3, 1-acylglycerol-3-phosphate O-acyltransferase)
- MTTP (microsomal triglyceride transfer protein)
- APOA4 (apolipoprotein A4)
- APOA5 (apolipoprotein A5)
- MOGAT1 (monoacylglycerol O-acyltransferase 1)
- LPL (lipoprotein lipase)
- CPT1A (carnitine palmitoyltransferase 1A)
- LIPF (lipase F, gastric type)
- CPT2 (carnitine palmitoyltransferase 2)
- PNLIPRP1 (pancreatic lipase related protein 1)
- APOA1 (apolipoprotein A1)
- APOC3 (apolipoprotein C3)
- CETP (cholesteryl ester transfer protein)
- LIPC (lipase C, hepatic type)
- PNLIPRP2 (pancreatic lipase related protein 2 (gene/pseudogene))
- CEL (carboxyl ester lipase)
- PNLIP (pancreatic lipase)
- MGLL (monoglyceride lipase)
- LIPA (lipase A, lysosomal acid type)
- PNPLA4 (patatin like domain 4, phospholipase and triacylglycerol lipase)
- PLB1 (phospholipase B1)
- CPT1B (carnitine palmitoyltransferase 1B)
- APOB (apolipoprotein B)
- LIPG (lipase G, endothelial type)
- SLC27A1 (solute carrier family 27 member 1)
- MOGAT2 (monoacylglycerol O-acyltransferase 2)
- P4HB (prolyl 4-hydroxylase subunit beta)
- CES1 (carboxylesterase 1)
- LIPE (lipase E, hormone sensitive type)
- DGAT1 (diacylglycerol O-acyltransferase 1)
- APOE (apolipoprotein E)
- CD36 (CD36 molecule (CD36 blood group))

Set: TG(16:1(9Z)/18:0/20:4(8Z,11Z,14Z,17Z))
Link: http://www.hmdb.ca/metabolites/HMDB48496
